Organism: Saccharomyces cerevisiae S288C
Source: Alliance of Genome Resources disease annotations
Evidence codes: IMP mutant phenotype; ISS sequence or structural similarity

Associated genes (1):
- TCA17 (Tca17p): implicated, IMP PMID:30120216; ISS based on TRAPPC2L (Hsa) PMID:30120216

Disease: rhabdomyolysis-myalgia syndrome
A myopathy that is characterized by muscle breakdown (rhabdomyolysis), heat and exertion-related muscle pain (myalgia) and cramping symptoms, severe muscle pain, sudden elevation and subsequent fall of serum creatine phosphokinase levels and products of muscle breakdown in the urine (myoglobinuria). Associated with RYR1 variations. Rhabdomyolysis is associated with a range of external triggers, including strenuous exercise beyond the limit of fatigue, heat stress, illicit drug or alcohol abuse, use of supplements or certain medications, recent viral illness or muscle trauma.
Identifier: DOID:0080992
Parent terms: is a myopathy
